Organism: Danio rerio
Source: Gene Ontology annotations
Aspect: biological process
Evidence codes: IDA direct assay

Genes annotated directly (1):
- vtg2 (vitellogenin 2): acts upstream of or within, IDA PMID:23867754

GO term: positive regulation of phagocytosis, engulfment
Any process that activates or increases the frequency, rate or extent of the internalization of bacteria, immune complexes and other particulate matter or of an apoptotic cell by phagocytosis.
Identifier: GO:0060100
Parent terms: is a positive regulation of phagocytosis; is a regulation of phagocytosis, engulfment; is a positive regulation of membrane invagination
Regulates: positively regulates phagocytosis, engulfment
